# nuclear replication fork

Organism: Saccharomyces cerevisiae S288C
Source: Gene Ontology annotations
Aspect: cellular component
Evidence codes: IBA biological aspect of ancestor; IDA direct assay; IEA electronic annotation

The Y-shaped region of a nuclear replicating DNA molecule, resulting from the separation of the DNA strands and in which the synthesis of new strands takes place. Also includes associated protein complexes.

Genes annotated directly (31):
- MUS81 (Mus81p): located in, IDA PMID:15590332
- TOF1 (Tof1p): located in, IDA PMID:16103218; IDA PMID:16418273
- CSM3 (Csm3p): located in, IDA PMID:16418273
- MCM7 (DNA replication licensing factor MCM7): located in, IDA PMID:25313033; IEA
- MCM5 (MCM DNA helicase complex subunit MCM5): located in, IDA PMID:25313033; IEA
- ECO1 (Eco1p): located in, IDA PMID:16962805
- UBP12 (putative ubiquitin-specific protease UBP12): located in, IDA PMID:31665643
- MCM4 (MCM DNA helicase complex subunit MCM4): located in, IDA PMID:16103218; IDA PMID:25313033; IEA
- MCM2 (MCM DNA helicase complex subunit MCM2): located in, IDA PMID:25313033; IEA
- UBP10 (ubiquitin-specific protease UBP10): located in, IDA PMID:31665643
- DPB2 (DNA polymerase epsilon noncatalytic subunit): located in, IDA PMID:25313033
- DIA2 (DNA-binding SCF ubiquitin ligase subunit DIA2): located in, IDA PMID:19910927
- SLD5 (DNA replication protein SLD5): located in, IDA PMID:25313033
- DPB3 (DNA polymerase epsilon noncatalytic subunit): located in, IDA PMID:25313033
- PSF2 (DNA replication protein PSF2): located in, IDA PMID:16103218; IDA PMID:25313033
- RRM3 (DNA helicase): is active in, IBA | located in, IDA PMID:26981397
- CDC45 (DNA replication initiation factor CDC45): located in, IDA PMID:16103218; IDA PMID:25313033
- RMI1 (Rmi1p): located in, IDA PMID:23036200
- MRC1 (chromatin-modulating protein MRC1): located in, IDA PMID:16103218
- POL2 (DNA polymerase epsilon catalytic subunit): located in, IDA PMID:25313033
- MCM10 (Mcm10p): is active in, IBA
- PIF1 (DNA helicase PIF1): is active in, IDA PMID:26981397; IBA | located in, IDA PMID:26981397
- PSF1 (DNA replication protein PSF1): located in, IDA PMID:25313033
- PSF3 (DNA replication protein PSF3): located in, IDA PMID:25313033
- PRI1 (DNA primase subunit PRI1): located in, IDA PMID:16103218
- MCM6 (MCM DNA helicase complex subunit MCM6): located in, IDA PMID:25313033; IEA
- DPB4 (DNA polymerase epsilon noncatalytic subunit): located in, IDA PMID:25313033
- CTF18 (Ctf18p): located in, IDA PMID:16962805
- CTF4 (chromatin-binding protein CTF4): is active in, IBA | located in, IDA PMID:16962805
- MCM3 (MCM DNA helicase complex subunit MCM3): located in, IDA PMID:25313033; IEA
- MMS4 (Mms4p): located in, IDA PMID:15590332

Complexes and other annotated entities (5):
- MUS81-MMS4 structure-specific endonuclease complex: located in, IDA PMID:15590332
- Replication fork protection complex: located in, IDA PMID:16418273
- CMG helicase complex: located in, IDA PMID:25313033
- CMG-Pol epsilon complex: located in, IDA PMID:25313033
- SCF-Dia2 ubiquitin ligase complex: located in, IDA PMID:19910927

Further genes annotated to more specific terms (10):
- HCS1 (ATP-dependent 5'-3' DNA helicase HCS1)
- POL1 (DNA-directed DNA polymerase alpha catalytic subunit POL1)
- POL12 (DNA-directed DNA polymerase alpha subunit POL12)
- POL3 (DNA-directed DNA polymerase delta POL3)
- POL31 (DNA-directed DNA polymerase delta subunit POL31)
- POL32 (DNA polymerase delta subunit POL32)
- PRI2 (DNA primase subunit PRI2)
- RFA1 (replication factor A subunit protein RFA1)
- RFA2 (Rfa2p)
- RFA3 (Rfa3p)

Identifier: GO:0043596
Parent terms: is a replication fork; part of nuclear chromosome
Child terms with annotated genes: replication fork protection complex (3); nuclear replisome (11)
